# beta-ketoacyl-acyl-carrier-protein synthase III activity

Organism: Escherichia coli K-12
Source: Gene Ontology annotations
Aspect: molecular function
Evidence codes: EXP inferred from experiment; IBA biological aspect of ancestor; IDA direct assay; IEA electronic annotation

Catalysis of the reaction: acetyl-CoA + malonyl-[acyl-carrier protein] = acetoacyl-[acyl-carrier protein] + CoA + CO2.

Genes annotated directly (1):
- fabH (3-oxoacyl-): enables, EXP PMID:10629181; IDA PMID:1551888; EXP PMID:7592873; EXP PMID:8631920; 3 more

Identifier: GO:0033818
Parent terms: is a acyltransferase activity, transferring groups other than amino-acyl groups
